Organism: Homo sapiens
Source: Rat Genome Database disease ontology annotations (part 4 of 5)
Evidence codes: HEP high-throughput expression pattern; IAGP association of genotype and phenotype

Genes annotated directly: IAGP from ClinVar, continued:
LMF2, LMLN, LMNB1, LMNB2, LMNTD1, LMNTD2, LMO1, LMO4, LMO7, LMOD1, LMTK1, LMTK2, LMTK3, LMX1B, LNCOC1, LNX1, LNX2, LOC100128885, LOC100129316, LOC100130987, LOC100134368, LOC100505912, LOC100506124, LOC100652758, LOC100652768,
LOC145845, LOC285762, LOC285819, LOC728743, LOH12CR2, LONP1, LONRF1, LONRF2, LOXHD1, LOXL1, LOXL1-AS1, LOXL2, LOXL3, LOXL4, LPA, LPAR1, LPAR3, LPCAT1, LPCAT4, LPGAT1, LPIN1, LPIN3, LPO, LPP, LPXN,
LRCH1, LRCH3, LRCH4, LRFN5, LRG1, LRGUK, LRIG1, LRIG3, LRIT3, LRMDA, LRP1, LRP10, LRP12, LRP1B, LRP3, LRP6, LRP8, LRPAP1, LRPPRC, LRR1, LRRC1, LRRC15, LRRC20, LRRC23, LRRC27,
LRRC28, LRRC32, LRRC36, LRRC37A3, LRRC40, LRRC41, LRRC42, LRRC43, LRRC45, LRRC46, LRRC47, LRRC55, LRRC56, LRRC57, LRRC58, LRRC59, LRRC61, LRRC69, LRRC71, LRRC74A, LRRC74B, LRRC8A, LRRC8B, LRRC8D, LRRFIP1,
LRRFIP2, LRRIQ1, LRRIQ3, LRRIQ4, LRRK2, LRRN4, LRRN4CL, LRRTM4, LRSAM1, LRWD1, LSM1, LSM10, LSM12, LSM14A, LSM14B, LSM2, LSM3, LSM4, LSM5, LSM6, LSM7, LSP1, LSR, LST1, LTA4H,
LTAP1, LTB4R, LTBP1, LTC4S, LTF, LTK, LTN1, LTO1, LUC7L, LUC7L3, LUCAT1, LUM, LURAP1L, LUZP1, LY6E, LY6E-DT, LY6G5C, LY6H, LY6K, LY9, LY96, LYAR, LYG2, LYL1, LYLDT1,
LYN, LYPD1, LYPD2, LYPD6, LYPD6B, LYPLA2, LYPLAL1, LYRM1, LYRM2, LYRM7, LYSMD3, LYST, LYZ, LZIC, LZTFL1, LZTS1, LZTS2, LZTS3, M1AP, M6PR, MAB21L4, MACC1, MACF1, MACO1, MACROD1,
MACROD2, MACROH2A1, MACROH2A2, MAD1L1, MAD2L1, MAD2L2, MADD, MAEA, MAF1, MAFK, MAG, MAGEA1, MAGEC1, MAGEC3, MAGED1, MAGED2, MAGI1, MAGI2, MAGI2-AS3, MAGI3, MAGIX, MAGOH, MAGOHB, MAGT1, MAIP1,
MAJIN, MAK, MAK16, MAL, MALSU1, MALT1, MAMDC2, MAMDC4, MAML1, MAML2, MAML3, MAMLD1, MAMSTR, MAN1A1, MAN1A2, MAN1B1, MAN2A1, MAN2A2, MAN2B2, MAN2C1, MANBAL, MANEA, MANF, MANSC1, MAOB,
MAP1B, MAP1LC3A, MAP1LC3B, MAP1S, MAP2, MAP2K1, MAP2K2, MAP2K3, MAP2K4, MAP2K5, MAP2K6, MAP2K7, MAP3K1, MAP3K10, MAP3K11, MAP3K12, MAP3K13, MAP3K14, MAP3K15, MAP3K2, MAP3K20, MAP3K21, MAP3K3, MAP3K4, MAP3K5,
MAP3K7, MAP3K7CL, MAP3K8, MAP3K9, MAP4K1, MAP4K2, MAP4K3, MAP4K4, MAP4K5, MAP7, MAP7D1, MAP7D2, MAP7D3, MAP9, MAPDA, MAPK1, MAPK10, MAPK11, MAPK12, MAPK13, MAPK14, MAPK15, MAPK1IP1L, MAPK3, MAPK4,
MAPK6, MAPK7, MAPK8, MAPK8IP1, MAPK8IP2, MAPK8IP3, MAPK9, MAPKAP1, MAPKAPK2, MAPKAPK3, MAPKAPK5, MAPKBP1, MAPRE1, MAPRE2, MAPT, MARCHF2, MARCHF3, MARCHF5, MARCHF6, MARCHF7, MARCHF9, MARCKS, MARCKSL1, MARCO, MARF1,
MARK1, MARK2, MARK3, MARK4, MARVELD1, MARVELD3, MASP2, MAST2, MAST3, MAST4, MASTL, MAT2A, MAT2B, MATCAP1, MATK, MATN1-AS1, MATN2, MATN4, MATR3, MAU2, MAVS, MAZ, MBD1, MBD2, MBD3,
MBD5, MBD6, MBIP, MBNL1, MBNL2, MBOAT1, MBOAT2, MBOAT7, MBTD1, MBTPS1, MBTPS2, MCAM, MCC, MCCC1, MCCD1, MCEMP1, MCF2, MCF2L, MCF2L2, MCFD2, MCM10, MCM2, MCM3, MCM3AP, MCM4,
MCM5, MCM6, MCM7, MCM8, MCM9, MCMBP, MCMDC2, MCOLN1, MCOLN2, MCOLN3, MCPH1, MCPH1-DT, MCRIP1, MCRIP2, MCRS1, MCTP1, MCTP2, MCTS1, MCU, MCUR1, MDC1, MDFI, MDFIC, MDGA1, MDH2,
MDM2, MDM4, MDN1, ME1, ME2, MEAF6, MEAK7, MECOM, MECR, MED1, MED10, MED11, MED12, MED12L, MED13, MED14, MED15, MED16, MED17, MED18, MED21, MED22, MED24, MED25, MED28,
MED29, MED31, MED4, MED8, MED9, MEF2A, MEF2C, MEF2D, MEG3, MEGF11, MEGF6, MEGF9, MEI1, MEIKIN, MEIOB, MEIOC, MEIS1, MEIS1-AS3, MEIS2, MEIS3, MELK, MELTF, MEMO1, MEN1, MEOX1,
MEP1B, MEPCE, MERTK, MESD, MEST, MET, METAP1D, METAP2, METRN, METTL13, METTL14, METTL16, METTL17, METTL22, METTL25, METTL25B, METTL26, METTL27, METTL2B, METTL3, METTL4, METTL5, METTL6, METTL8, METTL9,
MEX3A, MFAP1, MFAP2, MFAP3, MFAP4, MFAP5, MFF, MFGE8, MFHAS1, MFN1, MFSD1, MFSD11, MFSD12, MFSD2A, MFSD6, MFSD8, MGA, MGARP, MGAT1, MGAT3, MGAT4A, MGAT4B, MGAT5, MGAT5B, MGC16275,
MGME1, MGMT, MGP, MGRN1, MGST1, MGST2, MGST3, MIA2, MIA3, MIAT, MIB1, MIB2, MICA, MICAL1, MICAL2, MICAL3, MICALL1, MICALL2, MICOS13, MICU2, MICU3, MID1, MID1IP1, MIDEAS, MIDN,
MIER1, MIER2, MIER3, MIGA1, MIGA2, MIIP, MIMS1, MINAR1, MINDY1, MINDY2, MINDY3, MINK1, MIOS, MIPEP, MIPOL1, MIR155HG, MIR17HG, MIR205HG, MIR210HG, MIR31HG, MIR3667HG, MIR3936HG, MIR503HG, MIR550A3HG, MIR99AHG,
MIRLET7BHG, MIS12, MIS18BP1, MISO1, MISP, MISP3, MITD1, MITF, MIX23, MKI67, MKLN1, MKNK1, MKNK2, MKRN1, MKRN2, MKRN2OS, MKS1, MKX, MLEC, MLF1, MLF2, MLH1, MLH3, MLIP, MLLT1,
MLLT10, MLLT3, MLLT6, MLPH, MLST8, MLX, MLXIP, MLXIPL, MLYCD, MMAA, MMAB, MMACHC, MMADHC, MME, MMEL1, MMGT1, MMP10, MMP11, MMP13, MMP14, MMP15, MMP2, MMP20, MMP21, MMP28,
MMP7, MMRN2, MMS19, MNAT1, MND1, MNDA, MNMIP1, MNT, MOAP1, MOB1A, MOB1B, MOB2, MOB3A, MOB3B, MOBP, MOCOS, MOCS1, MOCS2, MOCS2-DT, MOK, MON1A, MON1B, MON2, MORC2-AS1, MORC3,
MORC4, MORF4L1, MORF4L2-AS1, MORN1, MORN2, MORN3, MOSPD1, MOSPD2, MOSPD3, MOV10, MOV10L1, MOXD1, MPC1, MPDU1, MPDZ, MPG, MPHOSPH6, MPHOSPH8, MPHOSPH9, MPND, MPP1, MPP2, MPP3, MPP4, MPP7,
MPPE1, MPPED2, MPRIP, MPV17, MPV17L2, MPZL1, MPZL3, MR1, MRAP2, MRAS, MRC2, MRE11, MREG, MRFAP1, MRFAP1L2, MRGBP, MRGPRF, MRGPRG-AS1, MRI1, MRM1, MRM3, MRNIP, MRO, MROH1, MROH5,
MROH6, MROH8, MROH9, MRPL1, MRPL11, MRPL12, MRPL13, MRPL14, MRPL15, MRPL18, MRPL19, MRPL2, MRPL20, MRPL21, MRPL22, MRPL23, MRPL24, MRPL28, MRPL3, MRPL30, MRPL33, MRPL35, MRPL36, MRPL37, MRPL38,
MRPL39, MRPL4, MRPL40, MRPL42, MRPL43, MRPL44, MRPL45, MRPL46, MRPL47, MRPL48, MRPL49, MRPL50, MRPL51, MRPL52, MRPL55, MRPL9, MRPS10, MRPS11, MRPS12, MRPS15, MRPS18B, MRPS2, MRPS21, MRPS23, MRPS25,
MRPS26, MRPS27, MRPS30, MRPS31, MRPS33, MRPS35, MRPS5, MRPS7, MRPS9, MRS2, MRTFA, MRTFB, MRTO4, MS4A10, MS4A4A, MS4A6A, MS4A6E, MS4A7, MSANTD2, MSANTD4, MSH3, MSH4, MSH6, MSI1, MSI2,
MSL1, MSL3, MSL3B, MSLN, MSMO1, MSN, MSR1, MSRA, MSRB2, MST1, MST1R, MSX1, MSX2, MT1A, MT1E, MT1F, MT1G, MT1M, MT1X, MT3, MTA1, MTA2, MTA3, MTARC1, MTBP,
MTCH1, MTCH2, MTCL1, MTCL2, MTDH, MTERF1, MTERF3, MTF1, MTF2, MTFMT, MTFR1, MTFR1L, MTFR2, MTG1, MTG2, MTHFD1, MTHFD1L, MTHFD2, MTHFR, MTHFSD, MTIF2, MTIF3, MTM1, MTMR1, MTMR11,
MTMR12, MTMR14, MTMR2, MTMR3, MTMR4, MTMR6, MTMR9, MTNAP1, MTO1, MTPAP, MTR, MTRES1, MTREX, MTRF1, MTRF1L, MTSS1, MTSS2, MTTP, MTUS1, MTUS2, MTX1, MTX2, MTX3, MUC1, MUC13,
MUC16, MUC17, MUC2, MUC20, MUC22, MUC4, MUC5B, MUC6, MUL1, MUS81, MVB12A, MVB12B, MVP, MX1, MX2, MXD1, MXD3, MXD4, MXI1, MXRA5, MXRA7, MXRA8, MYADM, MYB, MYBL1,
MYBL2, MYBPC1, MYBPH, MYBPHL, MYCBPAP, MYCL, MYD88, MYEF2, MYG1, MYH10, MYH15, MYH3, MYH6, MYH7B, MYL11, MYL12A, MYL12B, MYL4, MYL6, MYL7, MYLIP, MYLK2, MYLK3, MYLK4, MYO10,
MYO15A, MYO15B, MYO16, MYO18A, MYO19, MYO1A, MYO1B, MYO1C, MYO1D, MYO1E, MYO1F, MYO1G, MYO1H, MYO3A, MYO5A, MYO5B, MYO5C, MYO7A, MYO7B, MYO9A, MYOF, MYOM1, MYOM2, MYOZ3, MYPOP,
MYRF, MYRIP, MYSM1, MYT1L, MZB1, MZT1, MZT2A, MZT2B, N4BP1, N4BP2, N4BP2L1, N4BP2L2, N4BP3, NAA10, NAA15, NAA20, NAA35, NAA60, NAAA, NAALAD2, NAALADL1, NAALADL2, NAB1, NAB2, NABP2,
NACA, NACAD, NACC2, NADK, NADSYN1, NAE1, NAF1, NAGA, NAGK, NAGPA, NALF1, NAMA, NAMPT, NANOS3, NAP1L1, NAP1L4, NAPB, NAPEPLD, NAPG, NAPRT, NAPSA, NARF, NARS1, NASP, NAT1,
NAT10, NAT14, NAT9, NAV2, NAV3, NAXD, NAXE, NBAS, NBEAL1, NBEAL2, NBN, NBPF1, NBPF15, NBPF3, NBPF4, NBR1, NCAM1, NCAM2, NCAPD2, NCAPD3, NCAPG, NCAPH, NCAPH2, NCBP1, NCBP2,
NCBP3, NCDN, NCEH1, NCF4, NCKAP1, NCKAP5, NCKAP5L, NCKIPSD, NCLN, NCMAP, NCOA1, NCOA2, NCOA3, NCOA4, NCOA6, NCOA7, NCOR1, NCOR2, NCR2, NCS1, NCSTN, NDC1, NDC80, NDE1, NDEL1,
NDFIP1, NDFIP2, NDOR1, NDRG2, NDRG3, NDRG4, NDST1, NDST4, NDUFA1, NDUFA10, NDUFA11, NDUFA12, NDUFA3, NDUFA6-DT, NDUFA7, NDUFA8, NDUFA9, NDUFAB1, NDUFAF2, NDUFAF3, NDUFAF4, NDUFAF7, NDUFAF8, NDUFB1, NDUFB10,
NDUFB11, NDUFB2, NDUFB3, NDUFB5, NDUFB7, NDUFB8, NDUFB9, NDUFC1, NDUFS1, NDUFS3, NDUFS5, NDUFS7, NDUFS8, NDUFV2, NEBL, NECAB1, NECAB2, NECAB3, NECAP2, NECTIN2, NECTIN3, NEDD1, NEDD4, NEDD4L, NEDD9,
NEGR1, NEIL1, NEIL2, NEIL3, NEK10, NEK11, NEK2, NEK3, NEK4, NEK5, NEK6, NEK7, NEK8, NEK9, NELFA, NELFB, NELFCD, NELFE, NELL1, NEMF, NEMP1, NENF, NEO1, NES, NET1,
NETO1, NETO2, NEU1, NEU4, NEURL1B, NEURL4, NEXMIF, NEXN, NEXN-AS1, NF2, NFAM1, NFASC, NFAT5, NFATC1, NFATC2, NFATC4, NFE2L1, NFE2L2, NFIA, NFIB, NFIC, NFIX, NFKB1, NFKBIB, NFKBIE,
NFKBIZ, NFRKB, NFS1, NFX1, NFXL1, NFYB, NFYC, NGB, NGDN, NGEF, NGLY1, NGRN, NHERF1, NHERF2, NHLRC2, NHLRC3, NHP2, NHS, NHSL1, NHSL2, NHSL3, NIBAN1, NIBAN2, NICN1, NICOL1,
NID1, NID2, NIF3L1, NIN, NINJ2, NINL, NIP7, NIPA2, NIPAL1, NIPAL2, NIPAL3, NIPBL, NIPSNAP1, NIPSNAP2, NISCH, NIT1, NIT2, NKAIN4, NKAPD1, NKD1, NKD2, NKIRAS1, NKIRAS2, NKRF, NKX2-2,
NLE1, NLGN2, NLK, NLN, NLRC3, NLRC4, NLRC5, NLRP1, NLRP11, NLRP12, NLRP13, NLRP2, NLRP3, NLRP4, NLRP5, NLRP6, NLRP7, NLRP9, NLRX1, NMD3, NME3, NME4, NME5, NME6, NME7,
NME9, NMI, NMNAT1, NMNAT3, NMRAL1, NMRK1, NMRK2, NMT2, NMU, NMUR1, NNMT, NNT, NOA1, NOAZFP, NOB1, NOC2L, NOC3L, NOC4L, NOD2, NODAL, NOL10, NOL11, NOL12, NOL3, NOL4,
NOL4L, NOL6, NOL7, NOL8, NOL9, NOLC1, NOM1, NOMO1, NONO, NOP10, NOP14, NOP14-AS1, NOP2, NOP53, NOP56, NOP58, NOP9, NOS1, NOS1AP, NOS2, NOS3, NOSIP, NOSTRIN, NOTCH4, NOTO,
NOTUM, NOVA1, NOX4, NOXA1, NOXRED1, NPAS2, NPAS3, NPAT, NPC1, NPC1L1, NPC2, NPDC1, NPEPPS, NPFFR1, NPHP1, NPHP4, NPIPB3, NPL, NPLOC4, NPM1, NPM2, NPNT, NPR1, NPR2, NPR3,
NPRL2, NPTN, NPW, NPY1R, NPY4R, NQO1, NQO2, NR0B1, NR1D2, NR1H2, NR1H3, NR1I3, NR2C1, NR2C2, NR2C2AP, NR2F1-AS1, NR2F2, NR2F2-AS1, NR2F6, NR3C1, NR3C2, NR4A1, NR4A3, NR5A1, NR5A2,
NR6A1, NRAS, NRBF2, NRBP1, NRBP2, NRCAM, NRDC, NRDE2, NREP, NRF1, NRG1, NRG2, NRG3, NRG4, NRK, NRP1, NRP2, NRSN2, NRTN, NRXN1, NRXN2, NRXN3, NSA2, NSD1, NSD2,
NSD3, NSL1, NSMAF, NSMCE1, NSMCE1-DT, NSMCE4A, NSRP1, NSUN3, NSUN4, NSUN6, NSUN7, NT5C, NT5C2, NT5C3B, NT5DC1, NT5DC2, NT5DC3, NT5M, NTAQ1, NTF3, NTM, NTMT1, NTMT2, NTN1, NTN3,
NTN4, NTNG2, NTPCR, NTRK1, NTRK2, NTRK3, NTS, NTSR2, NUAK2, NUB1, NUBP2, NUBPL, NUCB1, NUCB2, NUCKS1, NUCLEOLIN, NUDC, NUDCD1, NUDCD3, NUDT1, NUDT14, NUDT16-DT, NUDT16L1, NUDT21, NUDT5,
NUDT6, NUDT7, NUDT9, NUF2, NUGGC, NUMA1, NUMB, NUMBL, NUP107, NUP133, NUP153, NUP155, NUP160, NUP188, NUP205, NUP210, NUP210L, NUP214, NUP35, NUP37, NUP42, NUP43, NUP50, NUP50-DT, NUP54,
NUP58, NUP85, NUP88, NUP98, NUPR2, NUSAP1, NUTF2, NVL, NWD1, NXF1, NXF3, NXN, NXNL2, NXPE3, NXPH4, NXT2, NYAP1, NYNRIN, OAF, OAS1, OAS2, OAS3, OAZ2, OBI1-AS1, OBP2A,
OBP2B, OBSCN, OBSCN-AS1, OBSL1, OCA2, OCEL1, OCIAD1, OCIAD2, OCRL, ODAD1, ODAD2, ODAD4, ODAPH, ODC1, ODF2, ODF2L, ODR4, OGA, OGDHL, OGFOD1, OGFOD2, OGFOD3, OGFR, OGT, OIP5-AS1,
OIT3, OLA1, OLFM3, OLFM4, OLFML1, OLFML2A, OLFML2B, OLFML3, OLMALINC, OLR1, OPA1, OPA3, OPCML, OPHN1, OPLAH, OPN3, OPN4, OR13A1, OR2L13, ORAI1, ORAI2, ORAI3, ORC1, ORC2, ORC3,
ORC4, ORC5, ORMDL1, OS9, OSBP, OSBP2, OSBPL10, OSBPL1A, OSBPL3, OSBPL5, OSBPL7, OSBPL8, OSCAR, OSCP1, OSER1, OSER1-DT, OSGEP, OSGIN2, OSMR, OSTF1, OSTM1, OTOF, OTOG, OTOGL, OTUB1,
OTUD3, OTUD4, OTUD5, OTUD6B, OTULIN, OTULINL, OVCH2, OVGP1, OVOL2, OXA1L, OXCT1, OXR1, OXSR1, OXTR, P2RX1, P2RX4, P2RX6, P2RX7, P2RY2, P2RY8, P3H3, P4HA1, P4HA2, P4HB, P4HTM,
PA2G4, PAAF1, PABIR2, PABIR3, PABPC1, PABPC1L, PABPC4, PACC1, PACRGL, PACS2, PACSIN1, PACSIN2, PACSIN3, PADI1, PADI2, PADI3, PADI4, PAEP, PAFAH1B1, PAFAH1B2, PAFAH1B3, PAFAH2, PAG1, PAGE2, PAGE2B,
PAGE4, PAGE5, PAICS, PAIP1, PAIP2B, PAK1, PAK1IP1, PAK2, PAK4, PAK5, PALD1, PALLD, PALM, PALM3, PALS2, PAM, PAN2, PAN3, PANK1, PANK2, PANK3, PANX1, PANX2, PAOX, PAPLN,
PAPOLA, PAPOLG, PAPSS1, PAQR3, PAQR6, PAQR7, PARD3, PARD3B, PARD6A, PARD6B, PARD6G, PARK7, PARL, PARM1, PARN, PARP1, PARP10, PARP11, PARP12, PARP14, PARP15, PARP16, PARP2, PARP3, PARP4,
PARP6, PARP8, PARP9, PARPBP, PART1, PARVA, PARVB, PARVG, PASD1, PASK, PATE2, PATE4, PATJ, PATL1, PATL2, PATZ1, PAX2, PAX7, PAX8, PAXBP1, PAXIP1, PAXX, PBDC1, PBK, PBLD,
PBRM1, PBX1, PBX2, PBX4, PBXIP1, PCARE, PCAT6, PCBD1, PCBP2, PCBP3, PCBP4, PCCA, PCCB, PCDH15, PCDH18, PCDH7, PCED1A, PCF11, PCGF1, PCGF2, PCGF3, PCGF3-AS1, PCGF5, PCGF6, PCID2,
PCIF1, PCK1, PCLO, PCM1, PCMT1, PCMTD2, PCNA, PCNT, PCNX1, PCNX2, PCNX3, PCNX4, PCOLCE, PCOLCE2, PCOTH, PCP4, PCP4L1, PCSK1N, PCSK2, PCSK4, PCSK5, PCSK6, PCSK7, PCTP, PCYT1A,
PCYT1B, PCYT2, PDAP1, PDCD1, PDCD11, PDCD2, PDCD2L, PDCD4, PDCD5, PDCD6IP, PDCD7, PDCL, PDE10A, PDE11A, PDE1A, PDE1B, PDE1C, PDE2A, PDE3A, PDE3B, PDE4A, PDE4B, PDE4C, PDE4D, PDE4DIP,
PDE5A, PDE6A, PDE6B, PDE6C, PDE7B, PDE8A, PDE9A, PDGFA, PDGFB, PDGFC, PDGFD, PDGFRA, PDGFRL, PDHA1, PDHB, PDHX, PDIA3, PDIA4, PDIA5, PDIA6, PDIK1L, PDK1, PDK2, PDK3, PDLIM1,
PDLIM2, PDLIM4, PDLIM5, PDLIM7, PDP2, PDPK1, PDPN, PDRG1, PDS5A, PDS5B, PDSS1, PDXDC1, PDXK, PDZD11, PDZD2, PDZD4, PDZD7, PDZK1IP1, PDZRN3, PEA15, PEAK1, PEAR1, PEBP1, PEG10, PELI1,
PELI2, PELP1, PELP1-DT, PEMT, PEPD, PER1, PER2, PER3, PES1, PEX1, PEX10, PEX11A, PEX13, PEX14, PEX19, PEX2, PEX26, PEX3, PEX5, PEX5L, PEX6, PEX7, PFAS, PFDN1, PFDN4,
PFDN5, PFKFB2, PFKFB3, PFKFB4, PFKL, PFKM, PFKP, PGA5, PGAM5, PGAP2, PGAP3, PGAP6, PGBD1, PGBD2, PGC, PGD, PGGHG, PGGT1B, PGK1, PGLYRP1, PGLYRP4, PGM1, PGM2L1, PGPEP1, PGR,
PGR-AS1, PGS1, PHACTR2, PHACTR3, PHACTR4, PHAF1, PHAX, PHB1, PHC1, PHC2, PHC3, PHETA1, PHF1, PHF12, PHF13, PHF19, PHF2, PHF20L1, PHF21B, PHF23, PHF3, PHF5A, PHF6, PHF7, PHF8,
PHIP, PHKA1, PHKB, PHLDA1, PHLDA2, PHLDB1, PHLDB2, PHLDB3, PHLPP1, PHLPP2, PHOSPHO1, PHPT1, PHRF1, PHTF1, PHTF2, PHYHD1, PHYHIPL, PHYKPL, PI15, PI4K2A, PI4KA, PI4KB, PIAS1, PIAS2, PIAS4,
PIBF1, PICALM, PICK1, PID1, PIDD1, PIEZO2, PIF1, PIGB, PIGF, PIGG, PIGK, PIGL, PIGN, PIGO, PIGP, PIGQ, PIGR, PIGS, PIGU, PIGV, PIGX, PIH1D1, PIK3AP1, PIK3C2A, PIK3C2B,
PIK3C2G, PIK3C3, PIK3CA, PIK3CB, PIK3CG, PIK3IP1, PIK3R1, PIK3R2, PIK3R4, PIK3R5, PIK3R6, PIKFYVE, PILRA, PIM1, PIM2, PIMREG, PIN1, PIN4, PINLYP, PIP4K2A, PIP4K2B, PIP4K2C, PIP4P2, PIP5K1A, PIP5K1B,
PIP5K1C, PIPOX, PISD, PITHD1, PITPNA, PITPNB, PITPNM2, PITRM1, PITX1, PIWIL1, PIWIL3, PJA1, PJA2, PKD1L1, PKD1L2, PKD1L3, PKD2L2, PKHD1L1, PKIA, PKIB, PKM, PKMYT1, PKN1, PKN2, PKN3,
PKNOX2, PKP2, PKP3, PKP4, PLA2G12A, PLA2G15, PLA2G2C, PLA2G2D, PLA2G3, PLA2G4A, PLA2G4C, PLA2G4F, PLA2G7, PLA2R1, PLAA, PLAAT1, PLAAT3, PLAC8L1, PLAC9, PLAGL1, PLAGL2, PLAT, PLAUR, PLB1, PLBD2,
PLCB2, PLCB3, PLCB4, PLCD1, PLCD3, PLCE1, PLCG1, PLCG2, PLCH1, PLCH2, PLCXD1, PLD1, PLD2, PLD3, PLD4, PLD6, PLEKHA1, PLEKHA2, PLEKHA4, PLEKHA5, PLEKHA6, PLEKHA7, PLEKHA8, PLEKHB1, PLEKHB2,
PLEKHG1, PLEKHG2, PLEKHG3, PLEKHG4, PLEKHG4B, PLEKHG6, PLEKHG7, PLEKHH2, PLEKHH3, PLEKHJ1, PLEKHM1, PLEKHM2, PLEKHM3, PLEKHN1, PLEKHS1, PLGRKT, PLIN2, PLIN3, PLIN4, PLIN5, PLK1, PLK2, PLK3, PLK4, PLK5,
PLLP, PLOD1, PLOD2, PLOD3, PLPP1, PLPP2, PLPP3, PLPP7, PLPPR2, PLRG1, PLS3, PLSCR1, PLSCR2, PLSCR4, PLTP, PLVAP, PLXDC1, PLXDC2, PLXNA1, PLXNA2, PLXNA3, PLXNA4, PLXNB1, PLXNB2, PLXNB3,
PLXNC1, PLXND1, PM20D1, PM20D1-AS1, PM20D2, PMAIP1, PMEL, PMEPA1, PMFBP1, PML, PMP2, PMP22, PMPCA, PMPCB, PMVK, PNCK, PNISR, PNKD, PNLDC1, PNMA2, PNMA8A, PNMT, PNN, PNOC, PNP,
PNPLA4, PNPLA6, PNPLA7, PNPLA8, PNPO, PNRC2, POC1A, POC5, PODN, PODNL1, PODXL, PODXL2, POFUT1, POFUT2, POGK, POGLUT3, POGZ, POLA1, POLA2, POLB, POLD1, POLD2, POLD3, POLDIP2, POLDIP3,
POLE2, POLE4, POLH, POLI, POLK, POLL, POLM, POLN, POLQ, POLR1A, POLR1B, POLR1D, POLR1E, POLR1G, POLR2A, POLR2B, POLR2D, POLR2E, POLR2F, POLR2G, POLR2H, POLR2I, POLR2J, POLR2K, POLR2L,
POLR3B, POLR3C, POLR3D, POLR3E, POLR3F, POLR3G, POLR3GL, POLR3H, POLR3K, POLRMT, POM121, POM121C, POMP, POMT2, PON1, POP1, POP4, POP7, POPDC1, POPDC2, POPDC3, PORCN, POSTN, POTEF, POU2F1,
POU2F2, POU2F3, POU5F1, POU6F1, POU6F2, PPA1, PPA2, PPARA, PPARD, PPARG, PPARGC1B, PPCDC, PPDPF, PPEF1, PPEF2, PPFIA1, PPFIA2, PPFIA3, PPFIA4, PPFIBP1, PPFIBP2, PPHLN1, PPIA, PPIB, PPID,
PPIE, PPIF, PPIG, PPIH, PPIL1, PPIL2, PPIL3, PPIL6, PPIP5K1, PPIP5K2, PPL, PPM1B, PPM1D, PPM1F, PPM1G, PPM1H, PPM1J, PPM1K, PPM1M, PPM1N, PPME1, PPOX, PPP1CA, PPP1CB, PPP1R10,
PPP1R11, PPP1R12A, PPP1R12B, PPP1R12C, PPP1R13B, PPP1R13L, PPP1R14B, PPP1R14C, PPP1R14D, PPP1R15A, PPP1R15B, PPP1R16B, PPP1R18, PPP1R1A, PPP1R1C, PPP1R2, PPP1R21, PPP1R26, PPP1R36, PPP1R37, PPP1R3B, PPP1R3F, PPP1R7, PPP1R9A, PPP2CA,
PPP2CB, PPP2R1A, PPP2R1B, PPP2R2A, PPP2R2B, PPP2R2C, PPP2R3B, PPP2R5A, PPP2R5B, PPP2R5C, PPP2R5D, PPP2R5E, PPP3CA, PPP3CB, PPP3CC, PPP3R1, PPP4C, PPP4R1, PPP4R2, PPP4R3A, PPP4R3B, PPP5C, PPP6R1, PPP6R2, PPP6R3,
PPRC1, PPT1, PPTC7, PPWD1, PQBP1, PRADC1, PRAG1, PRAM1, PRAP1, PRB1, PRCC, PRCP, PRDM1, PRDM10, PRDM11, PRDM15, PRDM16, PRDM2, PRDM4, PRDX2, PRDX4, PRDX5, PRDX6, PRDX6-AS1, PREB,
PRELID1, PRELID2, PRELP, PREP, PREX1, PREX2, PRG4, PRICKLE2, PRICKLE3, PRICKLE4, PRIM1, PRIM2, PRIMA1, PRKAA1, PRKAA2, PRKAB1, PRKAB2, PRKACA, PRKACB, PRKAG2, PRKAR1A, PRKAR1B, PRKAR2A, PRKAR2B, PRKCA,
PRKCB, PRKCD, PRKCE, PRKCG, PRKCH, PRKCI, PRKCQ, PRKCSH, PRKCZ, PRKD2, PRKD3, PRKDC, PRKG1, PRKG2, PRKN, PRKX, PRLR, PRMT1, PRMT2, PRMT2IP, PRMT3, PRMT5, PRMT7, PRMT8, PROC,
PROCA1, PRODH, PROK1, PROM1, PROM2, PROS1, PROSER1, PROSER2-AS1, PROSER3, PROX1, PRP4K, PRPF18, PRPF19, PRPF3, PRPF31, PRPF38A, PRPF38B, PRPF39, PRPF4, PRPF40A, PRPF40B, PRPF6, PRPF8, PRPS1, PRPS2,
PRPSAP2, PRR11, PRR12, PRR13, PRR14, PRR14L, PRR15L, PRR22, PRR29, PRR3, PRR34, PRR36, PRR5, PRR5L, PRRC1, PRRC2A, PRRC2B, PRRC2C, PRRG4, PRRX1, PRRX2, PRSS16, PRSS21, PRSS22, PRSS27,
PRSS33, PRSS36, PRSS37, PRSS41, PRSS50, PRSS53, PRSS56, PRSS8, PRTFDC1, PRUNE1, PRUNE2, PRX, PRXL2A, PRXL2B, PRXL2C, PSAT1, PSCA, PSD, PSD2, PSD3, PSD4, PSEN1, PSEN2, PSIP1, PSKH2,
PSMA2, PSMA3, PSMA4, PSMA5, PSMA7, PSMA8, PSMB1, PSMB10, PSMB2, PSMB3, PSMB4, PSMB5, PSMB6, PSMB7, PSMB8, PSMB9, PSMC3, PSMC4, PSMC5, PSMC6, PSMD1, PSMD10, PSMD11, PSMD12, PSMD13,
PSMD14, PSMD2, PSMD3, PSMD4, PSMD5, PSMD6, PSMD7, PSMD8, PSMD9, PSME1, PSME2, PSME3, PSME3IP1, PSME4, PSMF1, PSMG1, PSMG2, PSMG3, PSMG3-AS1, PSMG4, PSORS1C1, PSORS1C3, PSPH, PSTK, PSTPIP2,
PTBP1, PTBP2, PTCD2, PTCD3, PTCH1, PTCH2, PTDSS1, PTDSS2, PTER, PTGDS, PTGER1, PTGER3, PTGES2, PTGES3, PTGFR, PTGFRN, PTGIS, PTGR1, PTGR2, PTGR3, PTGS1, PTGS2, PTH1R, PTH2R, PTK2,
PTK2B, PTK6, PTK7, PTMA, PTMS, PTN, PTOV1, PTOV1-AS1, PTP4A2, PTP4A3, PTPA, PTPDC1, PTPN11, PTPN12, PTPN14, PTPN18, PTPN2, PTPN21, PTPN23, PTPN3, PTPN4, PTPN6, PTPN7, PTPN9, PTPRA,
PTPRB, PTPRC, PTPRD, PTPRE, PTPRF, PTPRG, PTPRH, PTPRJ, PTPRK, PTPRM, PTPRN, PTPRN2, PTPRO, PTPRR, PTPRU, PTPRZ1, PTRHD1, PTTG1, PTTG1IP, PUDP, PUF60, PUM1, PUM2, PUM3, PUS10,
PUS7, PUS7L, PUSL1, PVR, PVRIG, PVT1, PWP1, PWP2, PWWP2A, PWWP2B, PWWP3A, PWWP3B, PXDC1, PXDN, PXDNL, PXK, PXMP2, PXMP4, PXN, PXN-AS1, PXT1, PXYLP1, PYCR3, PYGB, PYGL,
PYGM, PYGO2, PYROXD1, PYROXD2, PYY, QDPR, QKI, QPCT, QPCTL, QPRT, QRICH2, QRSL1, QSER1, QSOX1, QSOX2, QTGAL, QTMAN, QTRT2, R3HCC1, R3HDM1, R3HDM2, R3HDM4, R3HDML, RAB10, RAB11A,
RAB11B, RAB11B-AS1, RAB11FIP1, RAB11FIP3, RAB11FIP4, RAB13, RAB17, RAB18, RAB19, RAB1A, RAB1B, RAB21, RAB22A, RAB23, RAB24, RAB25, RAB27B, RAB28, RAB29, RAB2A, RAB2B, RAB30, RAB31, RAB32, RAB33A,
RAB33B, RAB34, RAB35, RAB37, RAB38, RAB39A, RAB3A, RAB3GAP2, RAB3IL1, RAB3IP, RAB40B, RAB40C, RAB41, RAB4A, RAB5A, RAB5B, RAB5C, RAB6A, RAB6B, RAB7A, RAB8A, RABAC1, RABEP1, RABEP2, RABEPK,
RABGAP1, RABGAP1L, RABGGTA, RABGGTB, RABIF, RABL2A, RABL2B, RABL3, RABL6, RAC2, RACGAP1, RACK1, RAD17, RAD18, RAD23B, RAD51, RAD51AP1, RAD51B, RAD51C, RAD51L3-RFFL, RAD52, RAD54B, RAD54L, RAD54L2, RADX,
RAF1, RAI14, RAI2, RALB, RALBP1, RALGAPA1, RALGAPA2, RALGAPB, RALGDS, RALGPS1, RALGPS2, RALY, RAMAC, RAMP2, RAMP3, RAN, RANBP1, RANBP10, RANBP17, RANBP3, RANBP3-DT, RANGAP1, RAP1A, RAP1B, RAP1GAP,
RAP1GAP2, RAP2A, RAP2C, RAPGEF1, RAPGEF2, RAPGEF3, RAPGEF4, RAPGEF5, RAPGEF6, RAPGEFL1, RAPH1, RAPSN, RARA, RARB, RARG, RARRES1, RARRES2, RARS1, RARS2, RASA1, RASA2, RASA3, RASAL1, RASAL2, RASD2,
RASEF, RASGEF1A, RASGEF1C, RASGRF1, RASGRP1, RASGRP2, RASGRP3, RASGRP4, RASIP1, RASL11A, RASSF1, RASSF2, RASSF4, RASSF7, RASSF8, RASSF8-AS1, RAVER1, RAVER2, RBBP4, RBBP5, RBBP6, RBBP7, RBBP8, RBBP8NL, RBBP9,
RBCK1, RBFA, RBFADN, RBFOX2, RBIS, RBL1, RBL2, RBM10, RBM11, RBM12B, RBM15, RBM17, RBM18, RBM19, RBM22, RBM23, RBM25, RBM26, RBM26-AS1, RBM28, RBM3, RBM33, RBM34, RBM39, RBM41,
RBM42, RBM43, RBM44, RBM45, RBM47, RBM48, RBM4B, RBM5, RBM6, RBM7, RBMS1, RBMS2, RBMS3, RBMX, RBMX2, RBPJ, RBPMS, RBPMS2, RBSN, RBX1, RC3H2, RCAN3AS, RCBTB1, RCBTB2, RCC1,
RCC2, RCCD1, RCE1, RCHY1, RCL1, RCN1, RCN2, RCN3, RCOR1, RCOR2, RCOR3, RDH10, RDH13, RDH16, RDM1, RDX, REC8, RECK, RECQL, RECQL4, RECQL5, REEP2, REEP4, REEP6, REG1A,
REL, RELA, RELB, RELCH, RELL1, RELN, RELT, REM1, REM2, RENBP, REPS1, REPS2, RER1, RERE, RERG, RERGL, RESF1, RET, RETREG2, RETREG3, RETSAT, REV1, REX1BD, REXO1, REXO2,
REXO4, REXO5, RFC2, RFC3, RFC4, RFC5, RFNG, RFPL3S, RFT1, RFTN1, RFTN2, RFWD3, RFX1, RFX2, RFX3, RFX5, RFX6, RFX7, RFX8, RFXANK, RGCC, RGL1, RGL2, RGL3, RGL4,
RGMA, RGN, RGS1, RGS11, RGS12, RGS14, RGS16, RGS17, RGS19, RGS2, RGS20, RGS22, RGS3, RGS5, RGS9, RGSL1, RHBDD1, RHBDD2, RHBDF1, RHBDF2, RHBDL2, RHBG, RHCE, RHCG, RHEBL1,
RHEX, RHNO1, RHOA, RHOBTB1, RHOBTB2, RHOBTB3, RHOC, RHOD, RHOG, RHOH, RHOQ, RHOT1, RHOT2, RHOU, RHPN1, RHPN2, RIBC1, RIC1, RIC3, RIC8A, RICTOR, RIDA, RIF1, RIGI, RILP,
RIMBP2, RIMKLA, RIMKLB, RIMOC1, RIN1, RIN2, RIN3, RING1, RINL, RINT1, RIOK1, RIOK2, RIOK3, RIPK1, RIPK2, RIPK3, RIPK4, RIPOR1, RIPOR2, RIPOR3, RIPPLY3, RLF, RMDN1, RMDN3, RMI1,
RMND1, RMND5A, RMND5B, RMP64, RMST, RNASE1, RNASE9, RNASEH2A, RNASEL, RNASET2, RND1, RND2, RND3, RNF10, RNF111, RNF112, RNF114, RNF121, RNF122, RNF123, RNF125, RNF126, RNF13, RNF130, RNF135,
RNF138, RNF139, RNF144A, RNF144B, RNF145, RNF146, RNF149, RNF150, RNF152, RNF157, RNF166, RNF167, RNF168, RNF169, RNF180, RNF181, RNF183, RNF185, RNF187, RNF19A, RNF19B, RNF2, RNF20, RNF207, RNF212,
RNF214, RNF215, RNF216, RNF217-AS1, RNF220, RNF24, RNF25, RNF31, RNF34, RNF38, RNF4, RNF40, RNF41, RNF43, RNF44, RNF7, RNF8, RNFT1, RNFT2, RNGTT, RNH1, RNLS, RNMT, RNPC3, RNPEPL1,
RNPS1, RO60, ROBO1, ROBO2, ROBO3, ROBO4, ROCK1, ROCK2, ROGDI, ROMO1, ROPN1B, ROPN1L, ROR1, ROR2, RORC, RP1, RP9, RPA2, RPAIN, RPAP1, RPAP2, RPAP3, RPE, RPF1, RPGR,
RPH3AL, RPIA, RPL10, RPL10A, RPL11, RPL12, RPL13, RPL14, RPL18, RPL18A, RPL19, RPL22, RPL22L1, RPL23, RPL23A, RPL24, RPL26, RPL26L1, RPL27, RPL27A, RPL28, RPL29, RPL3, RPL30, RPL31,
RPL32, RPL34, RPL36, RPL37, RPL37A, RPL38, RPL4, RPL5, RPL6, RPL7, RPL7A, RPL7L1, RPL8, RPL9, RPLP0, RPLP1, RPLP2, RPN1, RPN2, RPP30, RPP38, RPP38-DT, RPP40, RPRD1A, RPRD1B,
RPRD2, RPS11, RPS13, RPS14, RPS15, RPS15A, RPS16, RPS18, RPS19, RPS19BP1, RPS2, RPS20, RPS21, RPS23, RPS24, RPS25, RPS27, RPS27L, RPS28, RPS29, RPS3, RPS3A, RPS4X, RPS5, RPS6,
RPS6KA1, RPS6KA2, RPS6KA3, RPS6KA4, RPS6KA5, RPS6KA6, RPS6KB1, RPS6KB2, RPS6KC1, RPS6KL1, RPS7, RPS8, RPS9, RPSA, RPSA2, RPTOR, RPUSD1, RPUSD2, RPUSD3, RPUSD4, RRAGB, RRBP1, RREB1, RRM1, RRM2,
RRP1, RRP12, RRP15, RRP1B, RRP36, RRP7A, RRP8, RRP9, RSAD1, RSBN1, RSF1, RSL1D1, RSL24D1, RSPH14, RSPH6A, RSPH9, RSPO1, RSPO3, RSPRY1, RSRC1, RSRC2, RSRP1, RSU1, RTBDN, RTCA,
RTCB, RTF1, RTF2, RTKN, RTKN2, RTL6, RTN1, RTN3, RTN4, RTN4IP1, RTN4R, RTN4RL2, RTP4, RTRAF, RTTN, RUBCN, RUBCNL, RUFY2, RUFY3, RUFY4, RUMY2, RUNDC1, RUNDC3B, RUNX1T1, RUNX2,
RUSC1, RUSC2, RUSF1, RUVBL1, RUVBL2, RWDD1, RWDD4, RXFP1, RXFP2, RXRA, RXRG, RYK, RYR1, S100A10, S100A13, S100A14, S100A16, S100A7, S100A9, S100PBP, S100Z, S1PR1, SAA1, SAAL1, SAC3D1,
SACK1A, SACK1B, SACK1D, SACK1H, SAE1, SAFB, SAFB2, SALL4, SAMD1, SAMD12, SAMD3, SAMD4A, SAMD4B, SAMD5, SAMD8, SAMD9, SAMD9L, SAMHD1, SAMM50, SAMSN1, SANBR, SAP130, SAP30, SAP30BP, SAP30L,
SAP30L-AS1, SAR1A, SAR1B, SARDH, SARM1, SARNP, SARS1, SARS2, SART1, SART3, SASH3, SASS6, SAT1, SATB1, SAXO2, SAXO4, SAXO6, SAYSD1, SBF1, SBF2, SBK1, SBK2, SBNO1, SBNO2, SBSPON

Disease: ovarian serous cystadenocarcinoma
An ovary serous adenocarcinoma that has material basis in glandular epithelium, in which cystic accumulations of retained secretions are formed.
Identifier: DOID:5746
Parent terms: is a ovarian cystadenocarcinoma; is a ovary serous adenocarcinoma; is a Serous Cystadenoma
